SCRT1 (scratch family transcriptional repressor 1)
Homo sapiens, ChEA3 tissue library, all tissues

Content: genes co-expressed with the factor in samples of this tissue

Co-expressed genes (300):
KLHL35, ROBO3, UNCX, NHLH1, FNDC5, FIMP1, TCP10L, ELAVL3, TMEM163, YWHAEP7, CNTN2, NACAD, MAP6, LHX1, ASIC1, OLIG3, THBS3, PRMT8, NEFM, SPAG11B, LHX5, NICOL1, LINGO1, CDKN1C, KIF5C,
ATCAY, GAREM2, GNAZ, BRSK2, PHF21B, RAB15, TAC3, RIMS3, AGAP3, CNIH2, VPS37D, KHDRBS3, VSTM2B, SCAMP5, PPP2R5B, NAV1, SLC8A2, CPNE9, ATP6V1G2, TAGLN3, SRRM3, SLC22A17, STMN3, CELF3, GDI1,
SYP, BRSK1, NYAP1, RUNDC3A, MAP1B, RP11-325O24.5, CLIP3, MYT1, TTC9B, GPC2, TTBK1, FAM171A2, NKAIN4, INA, SNN, DPYSL4, TMEM240, GBX2, CREG2, TMEM200C, RPS15AP38, CEND1, NMNAT2, RP11-283C24.2, MAPK8IP2,
NEFMP1, NKAIN1, BARHL2, BSN, IGSF21, APC2, CAMK2N2, CELF5, GDAP1L1, NPIPA3, MDGA1, CTXN1, STMN2, PTPN5, DUSP8, PRKCG, APLP1, RP11-210H10__A.1, PRRT2, RAB6B, STXBP1, NDRG4, SLIT1, BAALC, MAPK8IP1,
CA11, GDF1, CAMKV, PAX2, TPBGL, NKAP, ELAVL4, BBC3, SRPK2P1, CRH, ZFTA, SBK1, RP5-1187M17.10, KCNQ2, ELFN1, TMEM121B, LSM14B, PCBP4, TPSG1, INSM1, LHX2, GPM6A, KCNA2, CACNG7, GNG3,
SHC2, SEZ6L2, DIRAS1, ANKS1B, TMEM63C, NRXN2, KLC1, NUTM2HP, ZNF48, JPH3, ABHD6, NCAM1, NPB, KCNJ9, NFASC, TMEM200B, ADCYAP1, SAT2, SCRT2, CHST8, SYN1, KIF5A, CPLX2, REEP2, DNM1,
PTDSS2, CAMK2N1, SEPTIN3, FBXL16, KNDC1, RHBDL3, ATP1A3, DTX3, TMEM59L, NUFIP1P1, CCDC136, EFNA3, DYNLL2, EIF4A2P2, APBB1, DLG4, B3GAT1, GNAS, CTB-95B16.1, EPB41L1, STX1B, SULT4A1, CDK5R2, CPLX1, TTLL6,
PALM, RP5-878I13.1, CTNND2, KLC2, LRRC55, CACNB3, GRAMD1B, NPIPB4, PSD, RAB3A, FAM131B, STMN4, CADM4, TP53INP2, FAIM2, MAP1A, PPP1R1A, DRC5, SYT1, SYT11, FBLL1, SLC17A7, MAST1, FNDC11, CADM3,
PDZD4, SSBP3, LMTK3, LHFPL4, GRIN1, CHD5, OLFM1, DLL3, KIF1A, CTD-2218G20.1, PPP1R3F, STAG2, PHYHIP, RBFOX3, ADAM11, CALY, ANKRD13B, CERS1, CASTOR3P, ASPHD1, KCNC1, LMBR1L, HPCA, PACSIN1, SNCB,
GPR153, SPTBN4, TPPP, ADGRG1, PRIMA1, NCDN, FAM163B, GS1-393G12.13, GNAO1, ASPNAT, GABRD, ZMYND12, TUBA1A, DDAH2, MAP4K4, TAFA5, SV2A, SNAP91, NLGN2, TEX29, KIF3C, TCAF1, ENO2, CELSR3, SYNGR3,
PTPRN2, C1orf122, DLGAP3, TMEM151B, GAL3ST4, NISCH, TUBB4A, SLC12A5, MAPT, FAM219A, RNF208, PNMA8B, PEX5L, CNGB1, EFS, PIANP, FAM78B, APBA2, GPR162, CHN2, NAP1L2, ZNF791, NOS1AP, RTL8C, MORN4,
KCNT1, RPH3A, NDUFB8, GRIK5, EBF3, PPP2R2C, LRRC4B, HRH3, ZSCAN18, HNRNPA1P40, DBNDD1, DOCK3, PAGR1, SNAP25, LEMD1, PPFIA3, RGMB, AC007365.4, DIRAS2, CABP1, DENND6B, SYNGR1, UNC13A, CABP7, MAB21L3
